Organism: Mus musculus
Source: Gene Ontology annotations
Aspect: biological process
Evidence codes: IEA electronic annotation; IPI physical interaction; ISO sequence orthology; ISS sequence or structural similarity

Genes annotated directly (5):
- Slc1a5 (solute carrier family 1 (neutral amino acid transporter), member 5): involved in, ISS; ISO
- Mbl1 (mannose-binding lectin (protein A) 1): involved in, ISS; ISO
- Scara5 (scavenger receptor class A, member 5): involved in, IPI with Scara5 PMID:16407294
- Itlnb (intelectin b): involved in, ISO
- Alox5ap (arachidonate 5-lipoxygenase activating protein): involved in, ISO

Genes annotated directly: involved in, ISS; IEA; ISO (7):
Cdadc1 Clybl Mlkl P2rx3 Pnpt1 Pxdn Slc1a2

Genes annotated directly: involved in, IEA; ISO (4):
- Sigmar1 (sigma non-opioid intracellular receptor 1)
- Mif (macrophage migration inhibitory factor (glycosylation-inhibiting factor))
- Steap4 (STEAP family member 4)
- P2rx7 (purinergic receptor P2X, ligand-gated ion channel, 7)

GO term: protein homotrimerization
The formation of a protein homotrimer, a macromolecular structure consisting of three noncovalently associated identical subunits.
Identifier: GO:0070207
Synonyms: protein homotrimer assembly; protein homotrimer biosynthesis; protein homotrimer biosynthetic process; protein homotrimer formation
Parent terms: is a protein homooligomerization; is a protein trimerization
